glycogen storage disease Ia
Xenopus tropicalis, Alliance of Genome Resources disease annotations

A glycogen storage disease I that has material basis in homozygous or compound heterozygous mutation in the G6PC gene, which encodes glucose-6-phosphatase (G6Pase), on chromosome 17q21.

Identifier: DOID:2749
Synonyms: G6PC1-RELATED CONDITION; GLUCOSE-6-PHOSPHATASE DEFICIENCY; GLYCOGEN STORAGE DISEASE DUE TO GLUCOSE-6-PHOSPHATASE DEFICIENCY TYPE IA; glycogen storage disease type 1A; glycogen storage disease type IA; GSD1A
Parent terms: is a autosomal recessive disease; is a glycogen storage disease I
Evidence codes: IEA electronic annotation

Associated genes (3):
- g6pc1.2 (glucose-6-phosphatase, catalytic subunit 1, gene 2): implicated via orthology, IEA based on G6PC1 (Hsa), G6pc1 (Mmu)
- g6pc1.3 (glucose-6-phosphatase, catalytic subunit 1, gene 3): implicated via orthology, IEA based on G6PC1 (Hsa), G6pc1 (Mmu)
- g6pc1 (glucose-6-phosphatase, catalytic subunit 1, gene 1): implicated via orthology, IEA based on G6PC1 (Hsa), G6pc1 (Mmu)
